GO term: manganese ion transmembrane transport
Species: Arabidopsis thaliana
Database: Gene Ontology annotations
Description: A process in which a manganese ion is transported from one side of a membrane to the other by means of some agent such as a transporter or pore.
Identifier: GO:0071421
Synonyms: manganese ion membrane transport; transmembrane manganese transport
Parent terms: is a manganese ion transport; is a monoatomic cation transmembrane transport
Aspect: biological process
Evidence codes: IBA biological aspect of ancestor; IDA direct assay; IEA electronic annotation; IGI genetic interaction

Genes annotated directly (4):
- NRAMP2 (NRAMP metal ion transporter 2): acts upstream of or within, IDA PMID:28913895
- NRAMP1 (natural resistance-associated macrophage protein 1): involved in, IDA PMID:10781110
- AT4G13590 (Uncharacterized protein family (UPF0016)): acts upstream of or within, IGI with SGD:S000003135 PMID:29734002 | involved in, IBA
- AT3G58060 (Cation efflux family protein): acts upstream of or within, IGI with SGD:S000003135 PMID:26668333

Genes annotated directly: involved in, IEA (18):
- AT1G21140 (Vacuolar iron transporter (VIT) family protein)
- AT1G76800 (Vacuolar iron transporter (VIT) family protein)
- AT3G25190 (Vacuolar iron transporter (VIT) family protein)
- AT3G43630 (Vacuolar iron transporter (VIT) family protein)
- AT3G43660 (Vacuolar iron transporter (VIT) family protein)
- AT4G27870 (Vacuolar iron transporter (VIT) family protein)
- CAX9 (cation exchanger 9)
- ECA3 (endoplasmic reticulum-type calcium-transporting ATPase 3)
- EIN2 (NRAMP metal ion transporter family protein)
- IRT1 (iron-regulated transporter 1)
- MEB1 (vacuolar iron transporter (VIT) family protein)
- MEB2 (Vacuolar iron transporter (VIT) family protein)
- MTP11 (Cation efflux family protein)
- NRAMP3 (natural resistance-associated macrophage protein 3)
- NRAMP4 (natural resistance associated macrophage protein 4)
- NRAMP5 (NRAMP metal ion transporter family protein)
- NRAMP6 (NRAMP metal ion transporter 6)
- VIT1 (vacuolar iron transporter 1)

Genes annotated directly: involved in, IBA (4):
AT1G25520 AT1G64150 AT1G68650 AT5G36290
